Organism: Mus musculus
Source: miEAA, GO Annotations indirect mature

microRNAs (6):
mmu-miR-1192, mmu-miR-146a-5p, mmu-miR-26a-5p, mmu-miR-466l-3p, mmu-miR-495-3p, mmu-miR-686

microRNA set: melanocyte proliferation (GO:0097325)
